# L1 lethal

Organism: Caenorhabditis elegans
Source: WormBase phenotype annotations

Animals die at the L1 stage of the life cycle.

Genes whose perturbation gives this phenotype (50):
- ama-1 (DNA-directed RNA polymerase II subunit RPB1): (allele) WB:WBVar00088581
- apg-1 (AP-1 complex subunit gamma): (allele) WB:WBVar00250257
- apl-1 (Amyloid-beta-like protein): (allele) WBPaper00037623
- aps-1 (AP complex subunit sigma): (allele) WB:WBVar00249957
- bltp-3B (Chorein N-terminal domain-containing protein): (allele) WBPaper00040698
- C42D8.13 (ncRNA): (allele) WBPaper00037623
- ceh-32 (Homeobox protein ceh-32): (allele) WB:WBVar00249299
- ceh-34 (Homeobox protein ceh-34): (allele) WBPaper00036106
- cgt-1 (Ceramide glucosyltransferase 1): (RNAi) WBPaper00032934
- cgt-3 (Ceramide glucosyltransferase 3): (RNAi) WBPaper00032934
- dyn-1 (Dynamin): (allele) WB:WBVar00249878
- egg-6 (Leucine-rich repeat-containing protein egg-6): (allele) WBPaper00040698
- ehn-2: (allele) WBPaper00001423
- elac-2 (Zinc phosphodiesterase ELAC protein 2 homolog;ribonuclease Z): (RNAi) WBPaper00006401
- emb-9 (Collagen alpha-1(IV) chain): (allele) WB:WBVar00087775
- htz-1 (Histone H2A.V): (RNAi) WBPaper00028549
- hut-1 (UAA transporter): (allele) WBPaper00032977; (RNAi) WBPaper00028549
- iglr-2 (Immunoglobulin domain and leucine-rich repeat-containing protein 2): (allele) WBPaper00049467
- lag-1 (Suppressor of hairless protein homolog): (allele) WBPaper00001423
- lag-2 (Protein lag-2): (allele) WBPaper00001423
- let-4 (Leucine-rich repeat-containing protein let-4): (allele) WBPaper00040698
- let-60 (Ras protein let-60): (allele) WBPaper00031318
- let-79: (allele) WB:WBVar00241703
- let-80: (allele) WB:WBVar00241712
- let-81: (allele) WB:WBVar00241707
- let-82: (allele) WB:WBVar00241705
- let-83: (allele) WB:WBVar00241713
- let-85: (allele) WB:WBVar00241738
- let-86: (allele) WB:WBVar00241737
- let-87: (allele) WB:WBVar00241706
- let-88: (allele) WB:WBVar00241731
- let-89: (allele) WB:WBVar00241732
- let-90: (allele) WB:WBVar00241736
- lgg-1 (Protein lgg-1): (RNAi) WBPaper00040387
- lgg-2 (Protein lgg;Protein lgg-2): (RNAi) WBPaper00040387
- lin-12 (lin-12/Notch intracellular domain): (allele) WBPaper00001423
- lin-3 (EGF-like domain-containing protein;Protein lin-3): (allele) WBPaper00001573
- lin-49 (Protein lin-49): (allele) WBPaper00006052
- mys-1 (Histone acetyltransferase Tip60 homolog): (RNAi) WBPaper00028549
- nob-1 (Homeobox protein nob-1): (allele) WB:WBVar00054597; (allele) WB:WBVar00054642
- paqr-2 (Adiponectin receptor protein): (allele) WBPaper00049467
- pop-1 (Protein pop-1): (RNAi) WBPaper00005116
- pxl-1 (Paxillin homolog 1): (allele) WBPaper00038481
- rab-5 (small monomeric GTPase): (allele) WBPaper00062455
- ssl-1 (Helicase ssl-1): (RNAi) WBPaper00028549
- unc-37 (Transcription factor unc-37): (allele) WB:WBVar00241702
- W05E10.8 (ncRNA): (allele) WB:WBVar00249299
- W10C8.17 (ncRNA): (RNAi) WBPaper00005116
- Y111B2A.35 (ncRNA): (RNAi) WBPaper00028549
- Y111B2A.36 (ncRNA): (RNAi) WBPaper00028549

Identifier: WBPhenotype:0000117
Parent terms: is a early larval lethal
